# cfa-miR-1839

Organism: Canis lupus familiaris
Source: miRDB v6.0
Method: targets predicted by MirTarget, scored from 50 to 100; a score above 80 is most likely real

Predicted targets, score 80 to 90 (27):
TECRL, SPRYD4, ERMN, REPIN1, ZNF461, TSC22D3, CPD, FOS, CDC42EP2, THAP6, DCP1A, CEP72, GRHL3, CCDC6, KIF16B, TMEM231, MAP3K7CL, KLHL11, TGFB1I1, APOBEC4, IL23A, GDAP2, RALBP1, KIAA0040, KLHL9,
IGFBP1, LPCAT3

Predicted targets, score 90 to 100 (7):
- ALDH1L2 (aldehyde dehydrogenase 1 family member L2)
- DGKE (diacylglycerol kinase epsilon)
- MED10 (mediator complex subunit 10)
- NXPE3 (neurexophilin and PC-esterase domain family member 3)
- PSMD7 (proteasome 26S subunit, non-ATPase 7)
- SEPTIN7 (septin 7)
- ZBTB26 (zinc finger and BTB domain containing 26)

Transcript models since retired from RefSeq, score 80 or more (35):
- XM_005616752
- XM_005616755
- XM_005620673
- XM_005621228
- XM_005621231
- XM_005622428
- XM_005623083
- XM_005627573
- XM_005627574
- XM_005628664
- XM_005628665
- XM_005628666
- XM_005629648
- XM_005630673
- XM_005641603
- XM_014107574
- XM_014107575
- XM_014108323
- XM_014109864
- XM_014110081
- XM_014110604
- XM_014111330
- XM_014111381
- XM_014111593
- XM_014111606
- XM_014114355
- XM_014115131
- XM_014115659
- XM_014115662
- XM_014115664
- XM_014119877
- XM_014119878
- XM_014119984
- XM_845295
- XM_857492
